Disease: hypothyroidism
Species: Caenorhabditis elegans
Database: Alliance of Genome Resources disease annotations
Description: A thyroid gland disease which involves an underproduction of thyroid hormone.
Identifier: DOID:1459
Synonyms: hypothyroidisms; thyroid deficiency; thyroid insufficiency; Thyroid-Stimulating Hormone Deficiencies; Thyroid Stimulating Hormone Deficiency; TSH Deficiencies
Parent terms: is a syndrome; is a thyroid gland disease
Child terms with annotated genes: congenital hypothyroidism (28); Bamforth-Lazarus syndrome (1); thyroid hormone resistance syndrome (1); Johanson-Blizzard syndrome (1)
Evidence codes: IEA electronic annotation

Associated genes (88):
- hog-1 (HintN domain-containing protein): marker via orthology, IEA based on Shh (Rno)
- sulp-8 (STAS domain-containing protein): marker via orthology, IEA based on Slc26a5 (Rno)
- srdf-2.2 (3-oxo-5alpha-steroid 4-dehydrogenase (NADP(+))): marker via orthology, IEA based on Srd5a1 (Rno)
- cwn-1 (Protein Wnt-1): marker via orthology, IEA based on Wnt3a (Rno)
- nhr-168 (Nuclear Hormone Receptor family): implicated via orthology, IEA based on thraa (Dre)
- srp-8 (Serpin domain-containing protein): marker via orthology, IEA based on Serpina7 (Rno)
- atp-3 (Oligomycin sensitivity conferral protein): marker via orthology, IEA based on Atp5po (Rno)
- nhx-1 (Sodium/hydrogen exchanger): marker via orthology, IEA based on Slc9a1 (Rno)
- cyp-29A3 (Cytochrome P450): marker via orthology, IEA based on Cyp19a1 (Rno)
- mthf-1 (putative methylenetetrahydrofolate reductase (NADPH)): marker via orthology, IEA based on Mthfr (Rno)
- sod-2 (Superoxide dismutase): marker via orthology, IEA based on Sod2 (Rno)
- glb-34 (Globin domain-containing protein): marker via orthology, IEA based on Mb (Rno)
- dhp-1 (Dihydropyrimidinase 1): marker via orthology, IEA based on Dpysl2 (Rno)
- sul-2 (Sulfatase N-terminal domain-containing protein): implicated via orthology, IEA based on Arsa (Rno)
- nhr-2 (Nuclear hormone receptor family member nhr-2): implicated via orthology, IEA based on thraa (Dre)
- fdgt-1 (Facilitated glucose transporter protein 1): marker via orthology, IEA based on Slc2a1 (Rno)
- fer-1 (C2 domain-containing protein;Sperm vesicle fusion protein fer-1): marker via orthology, IEA based on Otof (Rno)
- gsnl-1 (Gelsolin-like protein 1): marker via orthology, IEA based on Gsn (Rno)
- ptl-1 (Microtubule-associated protein): marker via orthology, IEA based on Mapt (Rno)
- maph-1.2 (Microtubule-associated protein futsch): marker via orthology, IEA based on Map1a (Rno)
- pghm-1 (putative peptidylglycine alpha-hydroxylating monooxygenase 1): marker via orthology, IEA based on Pam (Rno)
- grk-2 (G protein-coupled receptor kinase 2): marker via orthology, IEA based on Grk3 (Rno)
- srp-7 (Serpin domain-containing protein): marker via orthology, IEA based on Serpina7 (Rno)
- pgal-1 (putative peptidyl-alpha-hydroxyglycine alpha-amidating lyase pgal-1): marker via orthology, IEA based on Pam (Rno)
- apl-1 (Amyloid-beta-like protein): marker via orthology, IEA based on App (Rno)
- aqp-8 (Aquaporin-9): marker via orthology, IEA based on Aqp3 (Rno)
- R09B5.11 (Facilitated glucose transporter homolog): marker via orthology, IEA based on Slc2a1 (Rno)
- ifa-1 (Intermediate filament protein A;Intermediate filament protein ifa-1): marker via orthology, IEA based on Nefh (Rno)
- cts-1 (putative citrate synthase, mitochondrial): implicated via orthology, IEA based on Cs (Rno)
- srdf-2.1 (3-oxo-5alpha-steroid 4-dehydrogenase (NADP(+))): marker via orthology, IEA based on Srd5a1 (Rno)
- nex-2 (Annexin): marker via orthology, IEA based on Anxa5 (Rno)
- bli-3 (Dual oxidase 1): implicated via orthology, IEA based on duox (Dre)
- lad-2 (Ig-like domain-containing protein;Neuroglian): marker via orthology, IEA based on L1cam (Rno)
- exc-7 (RRM domain-containing protein): marker via orthology, IEA based on Elavl4 (Rno)
- aqp-7 (Aquaporin-9): marker via orthology, IEA based on Aqp3 (Rno)
- pcn-1 (Proliferating cell nuclear antigen): marker via orthology, IEA based on Pcna (Rno)
- myo-2 (Myosin-2): marker via orthology, IEA based on Myh6 (Rno), Myh7 (Rno)
- sod-3 (Superoxide dismutase): marker via orthology, IEA based on Sod2 (Rno)
- sulp-7 (SLC26A/SulP transporter domain-containing protein;STAS domain-containing protein): marker via orthology, IEA based on Slc26a5 (Rno)
- cav-1 (Caveolin;Caveolin-1): marker via orthology, IEA based on Cav1 (Rno)
- unc-54 (Myosin-4): marker via orthology, IEA based on Myh6 (Rno), Myh7 (Rno)
- aqp-2 (Aquaporin-9): marker via orthology, IEA based on Aqp3 (Rno)
- mua-6 (Intermediate filament protein ifa-2): marker via orthology, IEA based on Nefl (Rno)
- F53H8.3 (Major facilitator superfamily (MFS) profile domain-containing protein): marker via orthology, IEA based on Slc2a1 (Rno)
- sex-1 (Steroid hormone receptor family member cnr14): marker via orthology, IEA based on Nr1d1 (Rno)
- unc-30 (Homeobox domain-containing protein;Homeobox protein unc-30): marker via orthology, IEA based on Pitx2 (Rno)
- gpx-5 (Glutathione peroxidase): implicated via orthology, IEA based on Gpx1 (Rno)
- sca-1 (Calcium-transporting ATPase): marker via orthology, IEA based on Atp2a2 (Rno)
- ZK563.2 (Sodium-dependent phosphate transport protein 2B): marker via orthology, IEA based on Slc34a1 (Rno)
- ptpn-22 (Protein-tyrosine-phosphatase): implicated via orthology, IEA based on PTPN22 (Hsa)
- maph-1.1 (Microtubule-associated protein homolog maph-1.1): marker via orthology, IEA based on Map1a (Rno), Map1b (Rno)
- grd-11 (GRounDhog (hedgehog-like family)): marker via orthology, IEA based on Shh (Rno)
- W01C8.5 (DM13 domain-containing protein): marker via orthology, IEA based on THBD (Hsa)
- sod-1 (Superoxide dismutase): implicated via orthology, IEA based on Sod1 (Rno)
- pbo-4 (Na(+)/H(+) exchanger protein 7): marker via orthology, IEA based on Slc9a1 (Rno)
- grd-1 (Ground-like domain-containing protein): marker via orthology, IEA based on Shh (Rno)
- aqp-1 (Aquaporin): marker via orthology, IEA based on Aqp3 (Rno)
- wrt-7 (Warthog protein 1): marker via orthology, IEA based on Shh (Rno)
- sod-5 (Superoxide dismutase): implicated via orthology, IEA based on Sod1 (Rno)
- aqp-3 (Aquaporin-3): marker via orthology, IEA based on Aqp3 (Rno)
- myo-1 (Myosin-1): marker via orthology, IEA based on Myh7 (Rno)
- ifa-3 (Intermediate filament protein ifa-3): marker via orthology, IEA based on Nefh (Rno)
- strl-1 (START domain-containing protein;Steroidogenic acute regulatory-like protein 1): marker via orthology, IEA based on Star (Rno)
- gpx-3 (Glutathione peroxidase 3): implicated via orthology, IEA based on Gpx1 (Rno)
- ctl-1 (Catalase-2): marker via orthology, IEA based on Cat (Rno)
- pamn-1 (putative peptidylglycine alpha-hydroxylating monooxygenase): marker via orthology, IEA based on Pam (Rno)
- gpx-4 (Glutathione peroxidase): implicated via orthology, IEA based on Gpx1 (Rno)
- let-268 (Procollagen-lysine,2-oxoglutarate 5-dioxygenase): marker via orthology, IEA based on Plod1 (Rno), Plod2 (Rno), Plod3 (Rno)
- glb-14 (Globin domain-containing protein): marker via orthology, IEA based on Mb (Rno)
- set-16 (PHD-type domain-containing protein): implicated via orthology, IEA based on KMT2D (Hsa)
- myo-5 (MYOsin heavy chain structural genes): marker via orthology, IEA based on Myh6 (Rno), Myh7 (Rno)
- daf-7 (Dauer larva development regulatory growth factor daf-7): marker via orthology, IEA based on Mstn (Rno)
- grd-2 (Ground-like domain-containing protein): marker via orthology, IEA based on Shh (Rno)
- ctl-2 (Peroxisomal catalase 1): marker via orthology, IEA based on Cat (Rno)
- dhp-2 (Dihydropyrimidinase 2): marker via orthology, IEA based on Dpysl2 (Rno)
- srp-6 (Serpin domain-containing protein): marker via orthology, IEA based on Serpina7 (Rno)
- ctl-3 (Catalase): marker via orthology, IEA based on Cat (Rno)
- nhr-186 (Nuclear Hormone Receptor family): implicated via orthology, IEA based on thraa (Dre)
- ncam-1 (NCAM (neural cell adhesion molecule) homolog): marker via orthology, IEA based on Ncam1 (Rno)
- myo-3 (Myosin-3): marker via orthology, IEA based on Myh6 (Rno), Myh7 (Rno)
- cdka-1 (Cyclin-dependent kinase 5 activator 1): marker via orthology, IEA based on Cdk5r1 (Rno)
- C35A11.4 (Major facilitator superfamily (MFS) profile domain-containing protein): marker via orthology, IEA based on Slc2a1 (Rno)
- wrt-4 (Warthog protein 4 N-product): marker via orthology, IEA based on Shh (Rno)
- Y37A1A.3 (Major facilitator superfamily (MFS) profile domain-containing protein): marker via orthology, IEA based on Slc2a1 (Rno)
- phka-1 (Phosphorylase b kinase regulatory subunit;putative phosphorylase b kinase regulatory subunit alpha): implicated via orthology, IEA based on Phka1 (Rno)
- C32D5.12 (3-beta hydroxysteroid dehydrogenase/isomerase domain-containing protein): marker via orthology, IEA based on Hsd3b1 (Rno)
- duox-2 (NAD(P)H oxidase (H2O2-forming)): implicated via orthology, IEA based on duox (Dre)
- atgl-1 (PNPLA domain-containing protein;Patatin-like phospholipase domain-containing protein atgl-1): marker via orthology, IEA based on Pnpla3 (Rno)

Further genes annotated to more specific terms (22):
- nhr-209 (Nuclear hormone receptor family member nhr-209)
- egrh-1 (Early growth response factor homolog 1)
- doxa-1 (Dual oxidase maturation factor 1)
- C46H11.3 (putative actin-related protein 2/3 complex subunit 5)
- ubr-1 (E3 ubiquitin-protein ligase ubr-1)
- gspd-1 (Glucose-6-phosphate 1-dehydrogenase)
- pax-2 (Paired box protein 2 homolog)
- trhr-1 (Thyrotropin-releasing hormone receptor)
- sup-18 (Iodotyrosine dehalogenase 1 homolog)
- slc-5A12 (Sodium-dependent multivitamin transporter)
- ceh-28 (Homeobox protein ceh-28)
- atp-5 (ATP synthase subunit d, mitochondrial)
- egl-38 (Paired box protein 5 homolog)
- sulp-3 (Sulfate permease family protein 3)
- rnt-1 (Runt-related transcription factor rnt-1)
- fshr-1 (G-protein coupled receptors family 1 profile domain-containing protein)
- fkh-6 (Forkhead transcription factor fkh-6)
- egrh-2 (C2H2-type domain-containing protein)
- skpo-1 (Peroxidase skpo-1)
- tra-1 (Sex-determining transformer protein 1)
- arx-7 (Actin-related protein 2/3 complex subunit 5)
- mes-2 (Histone-lysine N-methyltransferase mes-2)
